Abnormal circulating methionine concentration
Homo sapiens, Human Phenotype Ontology gene annotations

Any deviation from the normal concentration of methionine in the blood circulation.

Identifier: HP:0010901
Synonyms: Abnormality of methionine metabolism
Parent terms: is a Abnormal circulating sulfur-containing amino acid concentration; is a Abnormal circulating aspartate family amino acid concentration
Child terms with annotated genes: Hypermethioninemia (9); Hypomethioninemia (8)

Genes with this phenotype in their diseases (1):
- AHCY (adenosylhomocysteinase): S-adenosylhomocysteine hydrolase deficiency (ORPHA:88618, very frequent)

Genes in whose patients this phenotype was looked for and not seen (1):
- THAP11 (THAP domain containing 11): Methylmalonic Aciduria and Homocystinuria, cblL Type (OMIM:620940, 0/1)

Further genes annotated to more specific terms (16):
- SKIC3 (SKI3 subunit of superkiller complex)
- MTRR (5-methyltetrahydrofolate-homocysteine methyltransferase reductase)
- LMBRD1 (LMBR1 domain containing 1)
- MAT1A (methionine adenosyltransferase 1A)
- PRDX1 (peroxiredoxin 1)
- GNMT (glycine N-methyltransferase)
- MTR (5-methyltetrahydrofolate-homocysteine methyltransferase)
- MMADHC (metabolism of cobalamin associated D)
- ABCD4 (ATP binding cassette subfamily D member 4)
- MMACHC (metabolism of cobalamin associated C)
- FAH (fumarylacetoacetate hydrolase)
- ADK (adenosine kinase)
- TFAM (transcription factor A, mitochondrial)
- SLC25A13 (solute carrier family 25 member 13)
- MTHFR (methylenetetrahydrofolate reductase)
- CBS (cystathionine beta-synthase)
